# pseudouridine synthesis

Organism: Candidozyma auris
Source: Gene Ontology annotations
Aspect: biological process
Evidence codes: IEA electronic annotation

The intramolecular conversion of uridine to pseudouridine within an RNA molecule.

Genes annotated directly: acts upstream of or within, IEA (14):
B9J08_000428, B9J08_001358, B9J08_001573, B9J08_002236, B9J08_002338, B9J08_002474, B9J08_003826, B9J08_004814, B9J08_005358, CJI97_001547, CJI97_001881, CJI97_002017, CJI97_003899, CJI97_004638

Further genes annotated to more specific terms (2):
CJI97_001737, CJI97_005441

Identifier: GO:0001522
Synonyms: pseudouridylation
Parent terms: is a RNA modification
Child terms with annotated genes: snRNA pseudouridine synthesis (2)
